# Photosensitivity Disorders

Organism: Homo sapiens
Source: Harmonizome dataset CTD Gene-Disease Associations
Set type: disease
Association: gene-disease associations by manual literature curation
Measurement: association by literature curation

Genes (26):
- TNF (tumor necrosis factor)
- IL6 (interleukin 6)
- GSTP1 (glutathione S-transferase pi 1)
- SLC22A1 (solute carrier family 22 member 1)
- IL1A (interleukin 1 alpha)
- CASP3 (caspase 3)
- CAT (catalase)
- BAX (BCL2 associated X, apoptosis regulator)
- NR1I3 (nuclear receptor subfamily 1 group I member 3)
- GCLM (glutamate-cysteine ligase modifier subunit)
- CYP1A2 (cytochrome P450 family 1 subfamily A member 2)
- CYP3A4 (cytochrome P450 family 3 subfamily A member 4)
- ABCB1 (ATP binding cassette subfamily B member 1)
- ABCC4 (ATP binding cassette subfamily C member 4 (PEL blood group))
- CASP8 (caspase 8)
- FAS (Fas cell surface death receptor)
- AACS (acetoacetyl-CoA synthetase)
- CYP1A1 (cytochrome P450 family 1 subfamily A member 1)
- FGFR1 (fibroblast growth factor receptor 1)
- TAGLN (transgelin)
- GSR (glutathione-disulfide reductase)
- MAPK8 (mitogen-activated protein kinase 8)
- BCL2 (BCL2 apoptosis regulator)
- MAPK14 (mitogen-activated protein kinase 14)
- MYC (MYC proto-oncogene, bHLH transcription factor)
- CYP2C9 (cytochrome P450 family 2 subfamily C member 9)

Link: http://ctdbase.org/detail.go?type=disease&acc=MESH:D010787
